Cytotoxic T cell, Meninge
Mus musculus, CellMarker 2.0

Cell Ontology: CL:0000910
Papers: Bcl6 controls meningeal Th17-B cell interaction in murine neuroinflammation. Proceedings of the National Academy of Sciences of the United States of America 2021 (PMID 34479995)
Tissue: Meninge
Condition: normal

Marker genes (2):
- Nkg7 (natural killer cell group 7 sequence): experiment (PMID 34479995)
- Cd3e (CD3 antigen, epsilon polypeptide): experiment (PMID 34479995)
